microRNA set: PRCC
Species: Homo sapiens
Database: miEAA, NPInter mature

microRNAs (58):
- hsa-miR-491-3p
- hsa-miR-548t-5p
- hsa-miR-28-3p
- hsa-miR-670-3p
- hsa-miR-548o-3p
- hsa-miR-526b-3p
- hsa-miR-1225-3p
- hsa-miR-216a-3p
- hsa-miR-2053
- hsa-miR-1324
- hsa-miR-4307
- hsa-miR-27b-3p
- hsa-miR-4263
- hsa-miR-151a-3p
- hsa-miR-3139
- hsa-miR-567
- hsa-miR-558
- hsa-miR-1260b
- hsa-miR-650
- hsa-miR-188-3p
- hsa-miR-708-3p
- hsa-miR-138-2-3p
- hsa-miR-519d-3p
- hsa-miR-149-3p
- hsa-miR-421
- hsa-miR-335-3p
- hsa-miR-532-3p
- hsa-miR-548p
- hsa-miR-576-3p
- hsa-miR-1-3p
- hsa-miR-205-3p
- hsa-miR-505-3p
- hsa-miR-331-3p
- hsa-miR-92a-2-5p
- hsa-miR-29b-1-5p
- hsa-miR-299-3p
- hsa-miR-1305
- hsa-miR-3136-5p
- hsa-miR-206
- hsa-miR-3150a-3p
- hsa-miR-4292
- hsa-miR-1258
- hsa-miR-1228-3p
- hsa-miR-3160-3p
- hsa-miR-3681-3p
- hsa-miR-613
- hsa-miR-324-3p
- hsa-miR-33a-3p
- hsa-miR-1264
- hsa-miR-548c-3p
- hsa-miR-3148
- hsa-miR-125b-2-3p
- hsa-miR-377-3p
- hsa-miR-1323
- hsa-miR-1260a
- hsa-miR-877-3p
- hsa-miR-4308
- hsa-miR-489-3p
